decreased rate of protein degradation during vegetative growth
Schizosaccharomyces pombe, PomBase single-locus phenotype annotations

A cellular process phenotype observed in the vegetative growth phase of the life cycle in which the rate, or speed, of protein degradation is decreased.

Identifier: FYPO:0005631
Synonyms: decreased rate of protein breakdown during vegetative growth; decreased rate of protein catabolic process during vegetative growth; decreased rate of protein catabolism during vegetative growth; reduced rate of protein degradation
Parent terms: is a abnormal protein degradation during vegetative growth

Genes whose perturbation gives this phenotype (5):
- cdc18 (MCM loader): cdc18deltaCDK234 (amino_acid_mutation, Not assayed or wild type, Western blot assay) PMID:9353247; cdc18deltaCDK1-6 (amino_acid_mutation, Not assayed or wild type, Western blot assay) PMID:9353247; cdc18deltaCDK1-5 (amino_acid_mutation, Not assayed or wild type, Western blot assay) PMID:9353247
- nup132 (nucleoporin, WD repeat Nup132): nup132delta (deletion, Western blot assay) PMID:26221037
- pop1 (cullin 1 adaptor protein Pop1): pop1delta (deletion, Western blot assay) PMID:10209119
- pop2 (F-box/WD repeat protein Pop2): pop2delta (deletion, Western blot assay) PMID:10209119; pop2delta (deletion, Western blot assay) PMID:9653157
- rpt2 (proteasome regulatory particle base subunit RPT2): mts2-1 (unknown, Not assayed or wild type, Western blot assay) PMID:9653157
